Organism: Homo sapiens
Source: Orphanet rare diseases and associated genes

Associated genes (4):
- KRT16 (keratin 16): disease-causing germline mutation(s), PMID:20301457
- KRT17 (keratin 17): disease-causing germline mutation(s), PMID:20301457
- KRT6A (keratin 6A): disease-causing germline mutation(s), PMID:20301457
- KRT6B (keratin 6B): disease-causing germline mutation(s), PMID:20301457

Disease: Pachyonychia congenita
A rare genetic skin disease predominantly featuring painful palmoplantar keratoderma, thickened nails, cysts and white plaques affecting tongue and oral mucosa.
Identifier: ORPHA:2309
Parent terms: is a Rare developmental defect with skin/mucosae involvement; is a Autosomal dominant disease associated with focal palmoplantar keratoderma as a major feature; is a Syndromic nail anomaly
